microRNA set: NONHSAG033564
Species: Homo sapiens
Database: miEAA, NPInter mature

microRNAs (34):
hsa-miR-655-3p, hsa-miR-186-3p, hsa-miR-215-5p, hsa-miR-3167, hsa-miR-376c-3p, hsa-miR-503-3p, hsa-miR-106b-3p, hsa-miR-374b-3p, hsa-miR-379-3p, hsa-miR-374a-3p, hsa-miR-424-5p, hsa-miR-154-3p, hsa-miR-487a-3p, hsa-miR-103a-2-5p, hsa-miR-758-3p, hsa-miR-9-5p, hsa-miR-132-3p, hsa-miR-876-5p, hsa-miR-300, hsa-miR-21-3p, hsa-miR-195-3p, hsa-miR-20b-3p, hsa-miR-542-3p, hsa-miR-192-3p, hsa-miR-16-1-3p,
hsa-miR-15b-5p, hsa-miR-590-3p, hsa-miR-497-3p, hsa-miR-145-3p, hsa-miR-374c-5p, hsa-miR-212-5p, hsa-miR-135b-5p, hsa-miR-381-3p, hsa-miR-362-5p
